# glycogen storage disease IX

Organism: Rattus norvegicus
Source: Rat Genome Database disease ontology annotations
Evidence codes: ISO sequence orthology

A glycogen storage disease characterized by deficiency of phosphorylase kinase (PhK) activity.

Genes annotated directly (1):
- Phka2 (phosphorylase kinase regulatory subunit alpha 2): ISO from ClinVar PMID:10330341

Further genes annotated to more specific terms (3):
Phka1, Phkb, Phkg2

Identifier: DOID:0050594
Synonyms: glycogenosis 8; glycogenosis type IX; glycogenosis type VIII; glycogen storage disease 8; glycogen storage disease 9; glycogen storage disease type VIII
Parent terms: is a familial hyperlipidemia; is a glycogen storage disease; is a liver disease; is a Muscle Hypotonia; is a Growth Disorders
Child terms with annotated genes: glycogen storage disease IXD (2); glycogen storage disease IXB (1); glycogen storage disease IXa1 (1); glycogen storage disease IXC (1)
